# autosomal recessive cutis laxa type IIIA

Organism: Drosophila melanogaster
Source: Alliance of Genome Resources disease annotations
Evidence codes: IEA electronic annotation

A autosomal recessive cutis laxa type III that has material basis in homozygous mutation in the ALDH18A1 gene on chromosome 10q24.

Associated genes (1):
- P5CS (Delta[1]-pyrroline-5-carboxylate synthase): implicated via orthology, IEA based on ALDH18A1 (Hsa)

Identifier: DOID:0070132
Synonyms: ALDH18A1-RELATED DE BARSY SYNDROME; ARCL3A; CUTIS LAXA-CORNEAL CLOUDING-OLIGOPHRENIA SYNDROME; DE BARSY SYNDROME A
Parent terms: is a autosomal recessive cutis laxa type III
